PMC9289211-DataSheet1.xlsx-Supplementary Table4-Supplementary Table4 The Overlapped TIR-mRNAs Between TR-mRNAs And IR-mRNAs Log2FoldChange 0 Means Up-Regulated In The Immune-High Group INSR
Homo sapiens, Enrichr library Rummagene kinases

Study: PMC9289211
Set type: gene sets mined from supplementary tables of open-access papers
Resource: https://rummagene.com/

Genes (761):
IL2RB, NPHS1, ITPKA, CLCNKB, CD3D, COL23A1, SLC12A1, HS3ST2, SCNN1B, LY86, GZMB, TMEM213, P2RY13, ESRRG, CDC20, PLA2R1, PADI1, SLAMF7, FA2H, SLC38A5, GSTA2, PLG, PROZ, EMX1, MASP1,
CCL4L2, OSM, WNK4, LINGO3, VIM, DOK2, SPON2, CASZ1, INSRR, IL17RB, PIK3C2G, COL26A1, TGM5, PLPPR1, TM4SF5, FCER1G, IFI27L2, OVOL2, SORCS1, PCDH15, USP44, BIRC7, MTFR2, KIFC1, CD86,
PCARE, HECW1, ASIC1, PERM1, H3C14, MALRD1, RHBDL2, RAB33A, KCNJ1, ASB15, S100A9, SLC1A3, INSYN2B, SLC7A8, OCA2, E2F1, CSTA, DUSP9, EXO1, GABRA2, SOX11, FABP5, CD53, SLC38A3, CTSZ,
SEZ6L2, GPSM3, C1QA, FOXI1, GSTA3, HOXB6, TGFBR3L, TMEM174, CRYAA, CCR5, ENO2, P4HB, LSP1, HELT, TRPC7, SLC13A2, CD48, RNF43, TFAP2B, MS4A4A, MT1X, PITX1, PRDX4, PF4V1, TMPRSS2,
MMP11, AK4P3, NELL1, MFRP, APOBR, XPNPEP2, KNG1, WNK3, DACH2, FXYD4, NUF2, PROM2, SLC16A5, FLRT1, CD52, MAP1B, KLK6, TNS4, LBHD2, PEG3, GBP1, EEF1A2, FRAS1, LGALS9, DACT2,
CLCNKA, CCRL2, RNASE6, IL6, HMOX1, SPTBN2, PRAP1, PTGDR, CCL3L1, CA9, AOX1, PRTN3, TNFRSF18, SLC5A11, IGDCC4, XCL2, IHH, PM20D1, GLOD5, APOBEC3G, DNASE2B, ARX, H3C13, CALCA, SCNN1G,
FETUB, ROR2, GALNT5, CPNE5, HMMR, SELPLG, GCNT1, TPX2, FASLG, ADAMDEC1, SIGLEC14, TRPM6, RNF150, IL9R, SHBG, CENPU, BTK, MCM10, PTPRCAP, PAK6, ATP6V1G3, TMEM52B, SEMA6C, HLA-DOB, C2,
LRP1B, TM6SF1, CYTL1, KLRK1, C4B, CALB1, CKMT1A, RGS1, CD244, LIPH, MYO1G, ACP3, SLC18A3, CD5L, PODXL, LHX1, DCHS2, VWA7, TTK, RAC2, ALDH1L2, CAV2, PHF21B, UBE2C, SLC26A9,
IL4I1, TNNT2, CYP4A22, PBK, AFM, RBBP8NL, SLC26A4, MT2A, CDCA7, SEMA6D, VWF, SLC16A3, MPPED2, SOST, HTATIP2, TOX3, KLRC4-KLRK1, TDRD1, SYTL3, ATP6V1C2, NOS1AP, ZP1, CILP2, OTX1, CDC6,
BCL11A, ADGRE1, TBX3, TMEM45B, PTTG3P, C4B_2, FPR2, CDCA2, CHRFAM7A, NXPH2, NTNG1, CFAP57, BMPR1B, EGF, KCNJ4, SLC22A6, LZTS3, NCAPG, TRPM5, CCL3, SAA4, DTL, FGF1, ACTG2, LIME1,
GATA5, RPS2, TYRP1, APOBEC3H, ATP6V1B1, AZGP1, ENOX1, SLC7A11, ADGRB1, CNKSR1, KCND2, S100A8, CCL3L3, CHEK1, NCF2, GSTA1, GATA2, TREM1, ASS1, RELL1, PYCARD, RNASE3, AGAP2, TUBA1A, TNFSF9,
FECH, CD2, RASL11B, MCHR1, EBI3, TNNI1, AXDND1, TNFAIP3, C1QC, KLHL3, PNCK, SIRPB1, PF4, APOBEC3D, HK3, SLC39A14, SACK1F, CASR, HOXB9, IGF2BP2, NKG7, SMIM22, CHRNA4, CD8A, SLC41A2,
FPR3, LINGO2, AK4, GRIK4, FBN2, DUSP15, TM4SF19, GZMA, SHMT2, IFNG, HSD17B8, ACY3, HCST, NTRK1, S100A11, SACK1B, RAB25, MECOM, AFF2, CPA6, AREG, CISH, STRA6, CLNK, OR2T29,
NUPR1, SMIM5, PDLIM3, ITGB2, ST8SIA4, IL10RA, SLC5A2, APOBEC3F, RNF145, KRT7, CA4, CXCL10, NPB, EPHA6, CPA4, ADH1A, PNMT, ELFN2, COL4A6, CD4, CD68, SLC4A1, ASPHD1, LDLRAD3, KIF4B,
PNPLA1, SLC5A12, ATP1A3, CASP5, RRAD, BUB1B-PAK6, TMEM61, DDN, HOXD10, SLC34A1, AQP5, CCL4L1, PLK2, IGSF9, CRISP2, CACNA1I, CXCL13, SYT7, CD14, PRDM16, DIO1, SLIT1, ARL4C, TBX18, CYP2B6,
TFCP2L1, CTSS, NR3C2, KHK, ATP12A, CYP4A11, HMGCS2, SUSD4, H2AC4, FCGR3A, AHSG, RGS20, TLL1, TYROBP, UNCX, PKD2L1, TNNI3K, LMNB1, CCND2, RNF152, ONECUT2, KCNA4, NTNG2, RUFY4, SLC6A19,
HEPACAM2, GRAP2, EYA4, NNMT, MS4A4E, ASF1B, CLDN19, ADH1C, MYBL2, TFR2, IL1B, VTCN1, VDR, KLK7, SFXN2, MYO3B, CARD11, EIF4EBP1, H2BC11, TMEM82, CCL4, INHBB, SEMA3A, CLMN, HS6ST2,
WNT9B, COL5A1, ERBB4, PXMP2, SLC30A8, ALOX15B, FOLR3, FCGR3B, MAB21L4, ADAMTS19, TACR3, AGXT, ESRP1, TFAP2A, ACSBG2, CREB5, EPN3, SLC44A4, ADGRV1, ACSF2, FGA, WT1, VIL1, NETO2, DNASE1,
DMRT2, ITGAX, CGNL1, PACRG, HOXB8, AIM2, IFI27L1, CDC25C, AQP1, ADAMTS14, MTCL3, PLD4, GBP2, GLDC, FPGT-TNNI3K, CCR2, PLCL1, AVPR2, PCDHB2, SEPTIN12, AQP3, OLFML2B, AGXT2, RGS18, SYNE4,
KIF20A, GAL3ST4, ATP6V0D2, FCGR1BP, CD8B, DNMT3L, SLC12A3, SSTR1, KCNH3, TOP2A, PPEF1, SAA1, IFI27, LGALS9C, ELF5, KIF2C, BLK, NIPAL1, GRID1, LYZ, PLEK, CD7, SLC26A7, TTC36, SASH3,
NT5DC3, PHLDA3, ITIH1, ALOX5, DLX3, GZMM, PLA2G4F, HRH2, GGT6, SGK2, WNT7B, APOC1, CD70, APBB1IP, TREM2, OR2T4, PLA2G3, FRMD7, BSND, EDIL3, LGALS9B, LAPTM5, PTH1R, SIRPG, FER1L6,
FOLR2, KCNJ10, SACS, MCUB, MYH13, TCF21, RANBP3L, TRIM50, CPE, TMSB10, MGARP, ELF4, ALS2CL, SLC39A5, FABP1, CLU, C4A, HK2, PRSS22, IGFBP1, DOK1, IL33R, CELF2, SYT10, SMIM24,
PFN3, TPPP2, CAPN11, TXLNB, DEGS1, C1QTNF5, DHDH, CACNA2D3, RHBG, PLCZ1, FGF14, SCN7A, HSPB7, GIPC2, GRM1, NEU4, H2AC8, PLTP, KCNA3, INHBE, LGALS3, NAALADL2, AMZ1, EPB41L4B, TMEM52,
SLC22A13, CPNE7, TYMP, DEPP1, SAP30, CALHM6, PKMYT1, GPD1, KCNH6, KHDRBS2, ERP27, YWHAH, RTN4R, DIRAS1, ABAT, MDK, LCK, RAPGEF3, SIT1, FABP5P3, GAPDH, SEL1L3, DLX1, UPP2, PRR35,
EOMES, CDKN3, CCL18, TP73, AHNAK2, SCD, TAP1, PTGER1, VGLL1, CD300LF, B2M, INPP5J, COL1A1, CYP4F3, SCG2, APOBEC3B, SVOPL, DDC, ITGAM, MTURN, CDH23, PLIN5, CEACAM21, CADM3, GABRQ,
VSIG4, NR1I3, OR2T5, F11, PTTG1, NPTX2, TMEM54, FDXR, NPHS2, GSTA5, GPR34, WDR49, PPP1R1B, SH3PXD2B, SLC4A11, LCP1, CD300A, KCNK10, ANLN, SAA2, DBX2, ZNF831, SIM1, PRKCB, SRGAP3,
ENPP6, KIF4A, TCF24, CDCA8, NKAIN1, SLC9A4, CDCA5, H3C15, L1CAM, MCEMP1, RAP1GAP, SFRP1, MMP17, CKM, SRCIN1, CASP4, EMCN, FUOM, SIGLEC5, GPR150, CA10, EHF, CRYM, GP2, CD8B2,
FOLR1, FNDC1, CHRNA6, RGS6, CHRNA7, RNASE2, TMIGD3, OXGR1, PTPRQ, SLC4A9, FAM169A, STEAP3, FABP6, H2AC25, HPCAL4, FCGR1A, PYHIN1, RASD2, CST7, CKMT1B, FGFR3, PLEKHN1, NRG3, PRF1, IL24,
SCGN, GPR84, B4GALNT3, DLX4, GBP3, SLAMF8, CHAD, SLC22A8, MSR1, RYR1, RNF183, CD74, IFI30, RHCG, RBM46, XCL1, LCN12, MMP9, ADH1B, CAMKK1, SH2D5, ABCA4, C1QB, UMOD, ZNF488,
BCL2A1, SAMSN1, MUC15, FREM1, GATA3, TJP3, NCF4, TNFAIP6, SIM2, ANPEP, ZFHX2, CPA1, SLITRK5, APOM, C3, MNDA, TKFC, RASSF2, TIMP1, ESRRB, AQP6, GZMH, UMODL1, PTTG2, CPNE6,
SLC36A2, SLC7A13, ATP6V0A4, GPNMB, CCNB1, AQP2, THRB, MARCO, SLC60A1, FGF9, CAMK2A
